Gene list: Cytoplasm
Species: Homo sapiens
Database: Harmonizome dataset COMPARTMENTS Text-mining Protein Localization Evidence Scores 2025
Description: All of the contents of a cell excluding the plasma membrane and nucleus, but including other subcellular structures. (Gene Ontology, GO_0005737)
Link: http://amigo.geneontology.org/amigo/term/GO:0005737
Set type: cellular component
Association: protein-cellular component associations from automated text-mining of biomedical literature
Measurement: association by text-mining

Genes (1000):
BCL2, IL1B, TNF, MTOR, CD8A, IFNG, GPT, TP53, GAPDH, INS, CASP3, AKT1, CD4, PIK3CA, PIK3CG, IL6, PIK3CB, CYCS, TGFB1, BAX, CTNNB1, MYC, CASP1, PPARG, DNAH8,
IL10, ANXA5, EGFR, PPARGC1A, TLR4, HIF1A, CASP9, IL18, STAT3, MYH14, NFKB1, ERBB2, PPARA, EGF, JUN, SRC, BCL2L1, ACE, CASP8, ESR1, BECN1, SIRT1, CXCL8, IL1A, CCL2,
HSPA4, MAPK3, IL2, NPPB, HMOX1, PTEN, CD274, PTPRC, CCND1, HSPA5, CKM, IGF1, CKB, CKMT1B, CKMT2, HSP90AA1, CALM3, GSK3B, NFKBIA, HSP90AB1, CD34, GCG, IL4, MB, PIK3C3,
SNCA, GPX3, CALML3, CALML5, APP, CALML6, CALML4, GPX2, PARP1, F3, GPX7, LEP, FN1, GPX5, GPX8, GPX6, IFNB1, MMP9, MPO, APOE, ATG5, LAMP1, NFE2L2, IFNA1, CD44,
RIGI, ADIPOQ, TLR2, MYD88, EIF2AK3, BDNF, PTGS2, TFRC, ACE2, KIT, ITGAM, CD68, MAP1LC3B, CSF2, SQSTM1, KEAP1, ATF6, IRF3, PINK1, PRKACB, GPT2, PRKACG, RPS6KB1, TLR3, CTSB,
CGAS, BRAF, MYB, ICAM1, CREB1, CDKN2A, DICER1, TLR9, PRTN3, XBP1, CD19, STAT1, JAK2, SYP, TNNT2, ATG7, ULK1, ATP12A, ATP4A, PECAM1, CTSS, TSC2, ERN1, SLCO6A1, CTLA4,
PKM, SREBF1, SCARB1, UCP1, EIF2AK2, TBL1X, CALR, FOXO1, H3-4, TLR7, CD36, SLC2A4, H3-5, H3-7, DPP4, SOD2, SOD1, INSR, MCL1, TFAM, POMC, FOS, MFN2, SCARB2, FOXO3,
RYR2, VDAC1, FOXP3, RHOA, SIRT3, GFAP, CTSD, BCL2L11, IDH1, IFIH1, ATM, NCAM1, APAF1, SLC2A1, CANX, PGR, IKBKB, FASLG, CCL5, CYBB, PCNA, SOX2, RAB5A, VWF, DNM1L,
B2M, CD86, DNTT, CXCR4, HDAC9, FCGR3B, GSDMD, BIRC5, NGF, DROSHA, PPARD, IL13, MMP2, MDM2, IDH2, DDIT3, TBK1, HMGB1, LOC124905743, EIF2S1, CSF3, CEACAM5, CD63, PRKN, AIM2,
TARDBP, CDC42, HMGCR, ABL1, RYR1, CD28, TNFRSF1A, GPX4, GSR, EIF4E, ERVW-1, CHUK, EDN1, MAVS, ITGAX, ENO2, IRS1, VCAM1, MAPK8, RELA, COX4I1, LGALS4, CDPF1, GLB1, TRAF6,
PDCD1, POU5F1, FURIN, SLC5A2, CDK4, CD80, GLP1R, CD40, XIAP, CAV1, XDH, HAMP, SMAD2, AGO2, TJP1, TH, NQO1, GZMB, UCP2, KDR, AIF1, PPIG, SMAD3, LDHA, GABARAPL1,
ATG12, MAPT, DIABLO, CDK2, NLRC4, CD38, TOMM20, AXIN1, CXCL12, H6PD, BRCA1, IGF1R, CDK1, STK11, ITPR1, GOLPH3, CD163, CDH2, GABARAPL2, MAOB, HSPA8, APOB, TFEB, REL, LAMP2,
ALK, CCL3, CTSL, HSPD1, NANOG, GJA1, SNAI1, FGF7, NOX4, RAB11A, SDHC, NPPA, SMAD4, LMNB1, XPO1, MAP2K1, THY1, NLRP1, LOX, ITPR3, CXCL1, SERPINE1, RUNX2, TMPRSS2, MMUT,
TTR, EEA1, MFN1, CD9, LTF, MAOA, JAK1, HBB, IDO1, CS, FGF4, FGF10, CPT1A, SYK, BNIP3, RBFOX3, HSP90B1, AHR, ACLY, KRT7, FGF8, NTRK1, IL5, PROM1, RIPK1,
ERVFRD-1, ESR2, EIF4G1, PTPN11, IRF7, FIS1, ATF4, ERV3-1, ACOX1, NOTCH1, CCNB1, LCK, TNFSF11, IKBKG, FGF9, CSF1, CD81, FADD, NOD2, FLT3, SERPINA1, CD5, EIF4EBP1, STAT5B, ACO2,
MUC1, FGF5, MRC1, CCNL2, ACO1, EPAS1, GOT2, XPO5, SDHB, FGF3, TSG101, MGAM, FGF18, IL3, MT1E, FGF17, CYP3A4, MAP1B, STAT5A, FUS, FGF20, VCL, SST, BCR, H2BC21,
OCLN, FGF16, SDC1, SCD, FGF6, MAPK1, TNFRSF10B, NRAS, FGF22, BGLAP, CASP7, CYP2E1, IL1R1, NEFL, NES, TCHP, VIM, HPGDS, IL15, LCN2, RPTOR, MAF, PLG, PRG2, HDAC1,
RABIF, APOA1, PARK7, DNMT1, LOC102724560, PMAIP1, IGF2, PYCARD, CCR5, MYH6, HSPB3, KNG1, CST3, MAP1S, EPCAM, CCL4, SHH, PLAT, SLC6A3, NR3C1, PLEK, PDGFRA, FABP4, RELB, KLF4,
CCN2, POTEF, TLR8, PIK3C2A, MAP3K5, RHEB, CD40LG, FASN, TRPV1, EP300, PPIF, PDGFRB, HPRT1, GRB2, PLEK2, TERT, FGF21, OGA, IL7, PGK1, TAC1, TXNIP, PRL, CCR2, CCNA2,
LPL, ELANE, HRAS, PTGS1, ATG16L1, CFTR, G6PC1, ELAVL1, C3, BACE1, CTRL, GBA1, HBA2, SOX9, NCF1, RIPK3, STIM1, HAVCR2, DGCR8, ARRB2, IL33, LMNA, HSPB1, ENG, ITGB1,
MYOD1, CD33, E2F1, MLKL, EZH2, COL1A1, TIMP1, ABCA1, ABCB1, TSPO, CTRB1, IFNA2, TNFRSF10A, YAP1, CTRB2, EIF4A1, HDAC6, CLPP, SDHA, DNAJB1, PTK2, NR1H4, NT5E, SELE, ABCG2,
CXCL9, PNPLA2, PRKCA, ARRB1, IFNAR1, ADRB2, VCP, HBA1, TYR, CSF1R, NLRP3, SIRT2, MATK, FYN, SELL, CDKN1B, WT1, KITLG, NPM1, CDH5, ATG3, MAP1LC3A, ACACA, HSPA9, LAG3,
EIF4A2, GATA3, WNT3A, ADCY10, ACHE, CHEK1, ANPEP, CD69, CD1D, MMP3, PCSK9, ZEB1, FGF13, MCU, XPR1, MYOG, IL22, CD2, HLA-A, PSEN1, IRAK1, CYP1A1, TNFRSF8, TNFSF10, CFLAR,
BTK, CA9, LIPE, NFATC1, CCR7, FGFR1, GHRL, NF1, BMP4, NAMPT, CD79A, PDK4, CYP19A1, TYRP1, EEF1A1, CD1C, NR3C2, RET, TLR5, MAPK14, IRF1, S100B, UCP3, GUSB, CEBPA,
ATP2A2, CDK6, NPC1, HSPB2, SREBF2, SOCS3, EGR1, SYN1, KRT19, NOX1, ISG15, MX1, LRRK2, CD24, DHX58, ARG2, DNMT3A, ERBB3, KCNA3, STUB1, CPT2, TLR1, STAT6, PPARGC1B, KRT20,
MLH1, GDF15, KRT5, FUT4, NPY, TGFBR2, RETNLB, HBE1, TBP, TLN1, CD276, GLS2, RPS6, CCNA1, TG, ATG13, ITGA2B, RPS6KB2, VAMP2, CD47, IFNA17, NOD1, FLT1, SNAI2, OXT,
AGTR1, KAT2B, CTSK, GLRX, MYCN, BCHE, RB1CC1, LYN, RAD51, TGFBR1, AGER, ATF3, GCLC, GLUL, LOC102723407, NRF1, PABPC1, GATA4, SMN1, NTRK2, CX3CR1, EIF2AK4, LATS1, EEF2, DKK1,
TRAF3, RETN, DUOX1, CYP1A2, BIRC2, TNFRSF9, MITF, CDK5, BCL6, TRIM21, ALDH2, APEX1, PIWIL1, CA2, FCGR1A, ATG14, PXDN, FMR1, GNAQ, NCF2, MSTN, SHC1, BRCA2, TPM3, KLRK1,
DHFR, SLC2A2, PLIN1, HSPA1B, MYOM2, SPI1, SNAP25, FCGR2A, RUNX1, PIWIL4, GLI1, NFKB2, HSPE1, EZR, PTPN1, TPI1, TGFA, THBS1, SLC18A2, PDCD1LG2, ENTPD1, MEFV, ITIH4, LEF1, TLN2,
PLK1, IL7R, STAT2, AKT2, CD1B, MYH7, FXN, IKBKE, FTO, FTH1, HDAC2, AXIN2, METTL3, RRM2, G6PC3, SMN2, CP, CLU, DVL1, WNT5A, BMP2, H2AX, BMAL1, G6PC2, ADAM17,
PFKM, ALDH1A1, PFKFB3, CD7, MFF, CD27, PRKDC, KRT18, UCHL1, ERBB4, HDAC3, CFL2, G3BP1, DGAT1, CD22, TGFB2, SIRT6, ESRRA, CXCR3, NEFH, TET2, ALPL, BNIP3L, MMP13, ACSL4,
HLA-B, FLNA, CUL3, TREM2, ATP7A, FBXO32, ZAP70, PLIN2, CYBA, ANXA1, MSH2, MYBPC3, CLDN1, RAB27A, GABARAP, PRDM16, AMY2A, IGF2R, PDIA3, IFNA4, BTRC, SMPD1, TYK2, ARF1, CYP11A1,
TIA1, POLGARF, PSMD5, ANXA2, TMC6, PLA2G4A, PAX6, FCGR2B, MYL2, ALDH7A1, BIN1, ITGB2, IRS2, SIRT5, ACP5, PPIA, CXCR2, FABP3, ATP5IF1, RRM1, CDX2, PF4, KAT2A, SOX10, SLC11A2,
CLEC7A, PVALB, CLTC, AXL, GNRH1, SOCS1, MSH6, IDO2, MSN, FOXM1, DMD, PRKG1, CACNA1C, CASP2, CD1E, HDAC4, CYP2B6, TBX21, OPTN, LDLR, GOLGA2, SEC61A1, HNRNPA1, GRIN2B, CD300C,
RICTOR, SMAD7, GSTP1, LRP6, CCL20, SPHK1, RPS6KA1, BCL2L2, CALB2, RARA, GATA1, CLDN7, CTSG, RAG1, SYT1, GSTM1, ARF6, ALPP, ADAM10, ITGB3, SLC2A3, CD247, TSC1, KRT8, CD209,
CD99, IFNA13, MMP7, IFIT1, H2AC20, P2RY12, CXCL2, SLC7A11, ADA, IFNA5, PCK1, IFNA6, TRADD, MDH2, NR1I2, AMY1B, SERPINC1, WNT1, ENDOG, NFE2, OLIG2, PLCG1, CREBBP, IFNA14, TIGIT,
SCN5A, IFNA8, IFNA7, IFNA10, IFNA21, EGLN1, IFNA16, STING1, KCNJ11, ORAI1, TXNRD1, NGFR, MGMT, FGFR2, TXN2, ACSL1, RAC2, CASR, EPOR, SIRT4, PLAU, STX1A, CXCL11, RTL10, KCNH2,
TWIST1, THBD, IFI16, SLC16A3, GAST, TYMS, DUOX2, WAS, BIRC3, NKX2-1, HNRNPA2B1, PRDX1, JAG1, EEF1A2, COL1A2, TEK, ACAN, CD74, YBX1, JAK3, BSG, NLRP6, CALB1, HAVCR1, AGFG1,
GCLM, GSDMA, PDE5A, PRDX2, FDX1, SLC35A2, DDX53, NR4A1, CBL, P4HB, AMY2B, CYB5A, CASP4, HTRA2, DNM2, COX4I2, IRF4, ITGAE, ICOS, TFE3, LGR5, LOC107987479, CEBPB, SGK1, AGO1,
FGF23, TNFRSF11B, RDX, PRDX3, ADAR, GZMA, IGFBP3, ACTA1, IAPP, FBL, AKR1B1, FKBP1A, PMS2, IL2RA, PTCH1, PDPN, COMT, ACOX3, ACADM, CRH, SLC1A5, CAPN2, BCL2A1, CAMK4, SDHD
